Compound: PD228217
Species: Homo sapiens
Database: Probes & Drugs

Targets (4):
- MAPT (microtubule associated protein tau): biochemical pActivity 4.8
- FTL (ferritin light chain): biochemical pActivity 5.0
- POLB (DNA polymerase beta): biochemical pActivity 7.0
- TP53 (tumor protein p53): biochemical pActivity 5.0
